Organism: Bos taurus
Source: Gene Ontology annotations
Aspect: biological process
Evidence codes: IEA electronic annotation; ISS sequence or structural similarity

Genes annotated directly (4):
- AQP8 (aquaporin 8): involved in, IEA
- ERLIN1 (ER lipid raft associated 1): involved in, IEA
- ERLIN2 (ER lipid raft associated 2): involved in, IEA
- LPCAT3 (lysophosphatidylcholine acyltransferase 3): involved in, IEA; ISS

Further genes annotated to more specific terms (12):
- APOE (apolipoprotein E)
- FGF1 (fibroblast growth factor 1)
- GH1 (growth hormone 1)
- GNAI1 (G protein subunit alpha i1)
- INSIG1 (insulin induced gene 1)
- MARCHF6 (membrane associated ring-CH-type finger 6)
- MBTPS2 (membrane bound transcription factor peptidase, site 2)
- PAQR3 (progestin and adipoQ receptor family member 3)
- PRKACA (protein kinase cAMP-activated catalytic subunit alpha)
- SCAP (SREBF chaperone)
- SREBF1 (sterol regulatory element binding transcription factor 1)
- SREBF2 (sterol regulatory element binding transcription factor 2)

GO term: regulation of cholesterol biosynthetic process
Any process that modulates the frequency, rate or extent of the chemical reactions and pathways resulting in the formation of cholesterol.
Identifier: GO:0045540
Synonyms: regulation of cholesterol anabolism; regulation of cholesterol biosynthesis; regulation of cholesterol formation; regulation of cholesterol synthesis
Parent terms: is a regulation of cholesterol metabolic process; is a regulation of sterol biosynthetic process; is a regulation of alcohol biosynthetic process
Regulates: regulates cholesterol biosynthetic process
Child terms with annotated genes: negative regulation of cholesterol biosynthetic process (5); positive regulation of cholesterol biosynthetic process (9)
